microRNA set: leukocyte apoptotic process (GO:0071887)
Species: Mus musculus
Database: miEAA, GO Annotations indirect mature

microRNAs (13):
mmu-miR-24-3p, mmu-miR-9-5p, mmu-miR-301b-3p, mmu-miR-103-3p, mmu-miR-758-3p, mmu-miR-223-3p, mmu-miR-541-5p, mmu-miR-149-5p, mmu-miR-15a-5p, mmu-miR-34b-5p, mmu-miR-137-3p, mmu-miR-17-5p, mmu-miR-128-3p
